# RPL3L

Organism: Homo sapiens
Source: miEAA, miRTarBase mature

microRNAs (14):
hsa-miR-3613-3p hsa-miR-371a-5p hsa-miR-371b-5p hsa-miR-372-5p hsa-miR-373-5p hsa-miR-548ac hsa-miR-548bb-3p hsa-miR-548d-3p hsa-miR-548h-3p hsa-miR-548z hsa-miR-616-5p hsa-miR-6728-3p hsa-miR-6828-3p hsa-miR-767-3p
